Organism: Rattus norvegicus
Source: Rat Genome Database, Mammalian Phenotype annotations

Genes whose perturbation gives this phenotype (1):
- Nppc (natriuretic peptide C): PMID:29566041

Phenotype: decreased cranium length
having a decreased dorsal-to-ventral distance of the cranium
Identifier: MP:0011862
Parent terms: is a abnormal cranium size
